Cell type: Th1 cell, lymph node
Species: Homo sapiens
Database: Human Reference Atlas ASCT+B tables
Located in: Interfollicular Cortex; Paracortical Cord
Organ: lymph node
References: Kunicki MA, Amaya Hernandez LC, Davis KL, Bacchetta R, Roncarolo MG. Identity and Diversity of Human Peripheral Th and T Regulatory Cells Defined by Single-Cell Mass Cytometry. J Immunol. 2018 Jan 1;2001:336-346. https://doi.org/10.4049/jimmunol.1701025. Epub 2017 Nov 27. PMID: 29180490.; https://doi.org/10.4049/jimmunol.1701025

Gene markers (3):
CD3D, IL7R, ID2

Protein markers (7):
- CCR4-
- CCR6-
- CD3+
- CD4+
- CD8-
- CXCR3+
- T-bet+
